Gene set: 12935928-Table3
Species: Homo sapiens
Database: Enrichr library GeneSigDB
Study: PMID:12935928
Set type: gene signatures transcribed from tables of published papers
Resource: https://pubmed.ncbi.nlm.nih.gov/22110038/

Genes (12):
- CYP2A13 (cytochrome P450 family 2 subfamily A member 13)
- CYP2A6 (cytochrome P450 family 2 subfamily A member 6)
- CYP2C8 (cytochrome P450 family 2 subfamily C member 8)
- CYP2C9 (cytochrome P450 family 2 subfamily C member 9)
- CYP3A4 (cytochrome P450 family 3 subfamily A member 4)
- CYP4F2 (cytochrome P450 family 4 subfamily F member 2)
- DDT (D-dopachrome tautomerase)
- IGFBP4 (insulin like growth factor binding protein 4)
- IL4R (interleukin 4 receptor)
- MT1G (metallothionein 1G)
- NR1I3 (nuclear receptor subfamily 1 group I member 3)
- PPP1R1A (protein phosphatase 1 regulatory inhibitor subunit 1A)
